# positive regulation of glycolytic process

Organism: Macaca mulatta
Source: Gene Ontology annotations
Aspect: biological process
Evidence codes: IEA electronic annotation

Any process that activates or increases the frequency, rate or extent of glycolysis.

Genes annotated directly: involved in, IEA (13):
PFKFB2, IGF1, INSR, MLXIPL, PFKFB3, PFKFB4, APP, SRC, PRXL2C, PFKFB1, PSEN1, P2RX7, INS

Identifier: GO:0045821
Synonyms: up regulation of glycolysis; up-regulation of glycolysis; upregulation of glycolysis
Parent terms: is a regulation of glycolytic process; is a positive regulation of purine nucleotide catabolic process; is a positive regulation of carbohydrate metabolic process; is a positive regulation of ATP metabolic process
Regulates: positively regulates glycolytic process
